autosomal recessive limb-girdle muscular dystrophy type 2O
Xenopus tropicalis, Alliance of Genome Resources disease annotations

An autosomal recessive limb-girdle muscular dystrophy that has material basis in homozygous mutation in the gene encoding protein O-mannose beta-1,2-N-acetylglucosaminyltransferase (POMGNT1) on chromosome 1p34.

Identifier: DOID:0110292
Synonyms: autosomal recessive limb-girdle muscular dystrophy 15; LGMD2O; LGMDR15; MDDGC3; muscular dystrophy-dystroglycanopathy (limb-girdle) type C3; muscular dystrophy-dystroglycanopathy limb-girdle POMGNT1-related
Parent terms: is a autosomal recessive limb-girdle muscular dystrophy
Evidence codes: IEA electronic annotation

Associated genes (1):
- pomgnt1 (protein O-linked mannose N-acetylglucosaminyltransferase 1 (beta 1,2-)): implicated via orthology, IEA based on POMGNT1 (Hsa)
